# rhabdomere R3

Organism: Drosophila melanogaster
Source: Alliance of Genome Resources curated wild-type expression

Any rhabdomere (FBbt:00004212) that is part of some photoreceptor cell R3 (FBbt:00004217).

Genes expressed here (1):
- fra (frazzled): (pupal stage P7, immunohistochemistry) PMID:22794263

Identifier: FBbt:00004218
Parent terms: is a rhabdomere of eye photoreceptor cell; part of photoreceptor cell R3
